# definitive erythrocyte differentiation

Organism: Danio rerio
Source: FishEnrichr library Phenotype GeneRIF
Set type: genes linked to the term through PubMed papers that mention both

Genes (12):
- ddx46 (DEAD-box helicase 46)
- meis1b (Meis homeobox 1 b)
- myb (MYB proto-oncogene, transcription factor)
- gfi1b (growth factor independent 1B transcriptional repressor)
- bmi1a (BMI1 proto-oncogene, polycomb ring finger a)
- stat5a (signal transducer and activator of transcription 5a)
- rpl5a (ribosomal protein L5a)
- mir126a (microRNA 126a)
- gfi1aa (growth factor independent 1A transcription repressor a)
- cebpa (CCAAT enhancer binding protein alpha)
- cisha (cytokine inducible SH2 containing protein a)
- npas4l (neuronal PAS domain protein 4 like)
